Organism: Mus musculus
Source: Enrichr library SILAC Phosphoproteomics
Set type: proteins whose phosphorylation changes after a perturbation
Resource: http://amp.pharm.mssm.edu/lib/keacommandline.jsp

Genes (108):
Abcf1, Acaca, Afdn, Arhgap30, Arhgef1, Arhgef6, Azi2, Brd2, Bysl, Canx, Ccnl1, Cdk12, Chd1, Chd4, Chka, Clns1a, Ctr9, Cttnbp2nl, Cit, Dis3l2, Dnajc2, Dync1li1, Eif2s2, Eif3b, Eif3j1,
Eif4b, Eif4g1, Eif5b, Eps15, Ercc6l, Fkbp15, Fth1, Gnl1, Gpatch2, Gtpbp1, H1f3, H1f4, H1f5, Hipk1, Hnrnpa1, Hnrnpc, Hnrnpu, Htatsf1, Jun, KIAA0226, KIAA1522, Kpna3, Lig1, Lig3, Lrrfip1,
Map3k20, Map4, Mcm2, Mta3, Mtbp, Mtdh, Myh9, Ndrg2, Nek3, Nkap, Nop56, Npm1, Nrbf2, Nucks1, Nucleolin, Lnpk, Pa2g4, Pag1, Pdia6, Pdpk1, Pgk1, Pi4ka, Plekho2, Prkag2, Prrc2a,
Ptpn18, Reps1, Ripk2, Rnf20, RP23-306D20.2, Rpl30, Rplp2, Rps6, Rtn4, Sde2, Set, Slx9, Srrm1, Srrm2, Srsf11, Stk3, Stmn1, Strn3, Tcof1, Tex264, Tfdp1, Tfg, Tmem87a, Tmx1, Lcp1,
Trim28, Washc2, Wdr26, Wee1, Ybx3, Zfc3h1, Zranb2, Zw10

Set: up LS 90min LPS vs ctrl RAW264.7 macrophage (Mouse) [20222745]
Study: PMID:20222745
